Transcription factor: EBF1 (EBF transcription factor 1)
Species: Homo sapiens
Database: ChEA3 tissue library, heart
Content: genes co-expressed with the factor in samples of this tissue

Co-expressed genes (300):
EBF2, TGFBR3, EBF3, ABCC9, TACC1, ABCA6, NFIA, ESR1, CYP4V2, CEP112, RFTN2, PURA, STARD8, IL15, UBR2, PDE8A, VIT, SMARCA2, PTPRM, TMOD2, TGFBR2, DDX60, ABCA10, SLFN11, RBMS3,
CYSLTR2, F8, PARP14, ITGA6, MFSD6, PARP9, AL354822.1, ADGRB3, PPFIBP1, ITPR1, N4BP2L2, ZZEF1, ITGA1, NEGR1, MINDY2, ASH1L, SPARCL1, NFIB, ADGRF5, ZBTB20, PPARG, CCDC68, BMPR2, ADH1B, IL18R1,
KCNA2, FCHO2, MYCBP2, ARPIN, PLXNC1, GTPBP10, CDH19, RAPGEF4, ANKRD44, ZMYM6, MTMR10, FGD4, SIDT1, CARD8, RNF180, DNAAF9, SOS2, PCBD2, DDX60L, COL28A1, CRACR2A, BRD10, ANKAR, NR3C2, ABCA9,
DNAH1, HERC1, LYRM7, GLIPR1L2, CLK4, AFF1, KLHDC1, KAT2B, OPHN1, LAMA3, ESYT2, ZNF585B, SPTBN1, PCGF5, ST8SIA6, CDH23, RAPGEF5, C3orf70, NAPG, SAMD8, LIMCH1, TNXB, CYYR1, TENT2, GVINP1,
ZNF568, A2M, ZNF25, ARHGEF12, TPO, ECPAS, EML1, GAS7, PKD1L1, PDE12, CFLAR, PREX2, CSGALNACT1, CRYBG1, GBP4, PIK3R3, DPP8, N4BP2L1, DIPK2B, TRIM38, PLEKHA3, ZNF662, APOL3, TNS1, ALPK1,
FHL5, PHC3, ZNF562, WDR31, DOCK6, SYT15, MTUS1, PYHIN1, FCHSD2, CD34, HEATR5B, DCLK1, ARHGAP25, GIMAP5, PHLDB1, INSR, SOS1, MKLN1, RUNDC3B, ADCYAP1R1, SYNE2, PAN3, TSHZ1, NLRC3, IFNAR1,
ZEB2, SFMBT2, SPG11, ARNT, ABCA5, ZBTB25, FBXL3, SH3D19, TRAK2, LAMA2, NHLRC2, ARHGEF7, TEP1, VPS13D, PDE7B, FAM120A, PAG1, ZNF559, MEOX2, POU6F1, GK5, GSAP, CALCOCO2, ZC3H12C, SLC25A16,
MDFIC, DCN, JAK1, SNX18P12, AKAP11, TDRD1, DOP1B, TCP11L2, CBLB, STEAP2, IGF1, LNPEP, PTGER4, ZEB1, SYNE1, COL15A1, UPB1, LIX1L, TC2N, KL, PDE1C, EZH1, NOSTRIN, VCPIP1, PCNX1,
AL136097.1, MMRN2, HCFC2, PDZD2, TACC2, TCF4, ACER2, GNL3L, FLT1, RASSF9, BICRAL, RASAL2, ZNF106, ENPP4, IGIP, SETD7, CPNE8, FRY, KALRN, UBR3, CLIC5, MCF2L, ZYG11B, ACACB, TNS2,
NCOA2, THRB, PTPRB, LATS1, MPV17L, ZNF407, FNIP1, MFN1, RP11-709A23.2, AR, LOC100421166, ATRX, TEK, ZNF234, HECW2, EPAS1, PNPO, BTNL9, HYKK, USHBP1, VAMP4, TRMT2B, PCDH12, KATNAL1, ZNF233,
DPYSL2, STEAP4, SZT2, CNOT6L, ZNF283, ZNF680, INPP5D, PTPRG, MUSK, ZMYND11, PRXL2C, PLEKHM1P1, GPR155, ANK2, TMEM154, UBE4A, FCRL2, LPP, VSTM4, SLC68A2P, IGSF6, DGKE, CNRIP1, KLRD1, HIPK2,
CCDC186, PTGR3, MAP3K2, MAP4K3, RP11-211A18.2, USP45, RNASEL, ZFAND4, STRN3, INPP4A, ATP8A1, VWA8, NRIP2, CD36, PLXDC1, PRKN, ITIH5, VPS36, RUFY2, ANGPTL1, MGAT4A, NPHP3, PCDHB16, SLC14A1, USF3
